# PMC7668614-pone.0242384.s070.xlsx-S13-Br-435-to-1oT-435 Up DN-Gene Symbol 1

Organism: Homo sapiens
Source: Enrichr library Rummagene signatures
Set type: gene sets mined from supplementary tables of open-access papers
Resource: https://rummagene.com/

Labelled up (1210):
A1BG, A2M, AACS, AAMP, AAR2, AARS1, AARSD1, ABCC2, ABCD4, ABCF2, ABCF2-H2BK1, ABCF3, ABHD3, ACAD8, ACAT2, ACP1, ACP5, ACTN1, ACTR10, ACTR6, ACVR1, ADAT1, ADCY3, ADGRF5, ADGRG6,
ADK, ADPRS, ADSL, AEBP2, AFF1, AFP, AGTPBP1, AHCY, AHSG, AIDA, AIP, AK9, AKAP11, AKR1A1, AKT1S1, AKT2, ALB, ALDH16A1, ALDH1L2, ALG1, ALG1L2, ALG5, ALKBH4, ALKBH8, AMBRA1,
AMDHD2, AMMECR1L, ANAPC1, ANGEL2, ANKFY1, ANKRD40, ANKRD52, ANKS1A, ANKUB1, ANXA2, ANXA2P2, ANXA6, AP1AR, AP1G2, AP4B1, APEX2, APOA1, APOB, APOBEC3B, APOBEC3D, APOBEC3F, APOBEC3G, APOBEC3H, APOE, APOL1,
APOL2, ARHGAP1, ARHGAP10, ARHGAP12, ARHGAP18, ARHGDIA, ARHGEF10, ARHGEF11, ARMC6, ARMC9, ARMCX5, ARNT, ARPC2, ASF1A, ASNS, ASNSD1, ASPHD1, ATAD1, ATAD2, ATAD5, ATF7, ATG2B, ATM, ATP6V1C1, ATP7B,
ATR, ATRIP, ATXN10, AURKA, AXL, AZI2, B4GALT3, B4GALT5, BACH1, BAG1, BAG2, BAIAP2L1, BAZ1A, BAZ1B, BCCIP, BCL2L12, BCL7A, BCL9, BIRC8, BLTP1, BNIP2, BNIP3L, BRAP, BRAT1, BRCA2,
BRD7, BRD9, BRF1, BROX, BTBD1, BUB1, BUB1B, BYSL, BZW1, BZW2, C1GALT1, C3, C8orf44-SGK3, CACNA1E, CAD, CALML5, CAMK2B, CAPN7, CARNMT1, CASKIN2, CASP2, CASP3, CASP4, CASP5, CASP6,
CASP8, CAVIN2, CBFB, CBR3, CCDC14, CCDC186, CCDC88C, CCDC97, CCNDBP1, CCPG1, CCT3, CCT4, CCT5, CCT6A, CCT7, CCT8, CCZ1, CCZ1B, CDA, CDC123, CDC20, CDC25B, CDC34, CDC37, CDC42,
CDC42SE1, CDC45, CDC6, CDCA2, CDCA7L, CDCA8, CDH11, CDK4, CDK5RAP1, CDK6, CDKAL1, CDSN, CENPE, CENPF, CENPI, CEP152, CEP192, CEP290, CEP55, CEP72, CERT1, CFAP100, CFAP20, CFAP410, CGAS,
CHAC2, CHD1L, CHD3, CHEK1, CHM, CHST11, CHST14, CIP2A, CIRBP, CIT, CLEC3B, CLK1, CLPB, CLPTM1, CLSPN, CLUH, CNBP, CNP, CNTROB, COG8, COL1A1, COPB1, COPG1, COPS2, COPS3,
COX7A2L, CPNE8, CRNKL1, CROT, CRYBG3, CRYZL1, CSDE1, CSE1L, CSF2RA, CSGALNACT2, CSNK1A1, CTNNAL1, CTNNBL1, CTSS, CTTNBP2, CUL1, CUL2, CUL4A, CUL5, CYP51A1, CYRIB, CYTH3, DAAM1, DAP3, DARS1,
DCAF15, DCBLD2, DCK, DCPH1, DCT, DCTPP1, DCUN1D3, DDAH2, DDRGK1, DDX11, DDX11L8, DDX12P, DDX19A, DDX28, DDX3X, DDX43, DDX5, DDX56, DDX60, DHFR, DHFR2, DHX34, DHX35, DHX36, DIAPH3,
DIMT1, DIS3, DMKN, DNAAF5, DNAJB12, DNAJC3, DNAJC9, DNM1L, DNM2, DPH2, DPP3, DSC1, DSG1, DSP, DTL, DTWD1, DTX3L, DUS3L, DUSP11, DUT, DXO, DYNC2I1, DYNLT1, EBAG9, ECD,
ECHDC1, ECT2, EDIL3, EEF1A1, EEF1A1P5, EEF1A2, EEF2, EIF1, EIF2A, EIF2AK3, EIF2B1, EIF2B3, EIF3E, EIF3L, EIF4A1, EIF4H, ELL2, ELMO2, ELOVL2, ELP1, ENDOG, ENO1, EPHA3, EPS8, EPS8L2,
ERAP1, ERBB2, ERCC6L, ERF, ERP44, ESCO2, ESPL1, EVI2B, EXOC4, EXOC5, EXOC7, EXOC8, EXT2, EZH2, F13A1, F2, FABP5, FABP5P3, FADS2, FADS3, FAM111A, FAM50A, FANCD2, FANCI, FAR1,
FASN, FASTKD2, FASTKD5, FAT1, FBLIM1, FBLN1, FBXL6, FBXO11, FBXO3, FBXO38, FBXO9, FBXW11, FDFT1, FDPS, FEM1A, FGA, FGB, FGG, FHL2, FHOD3, FIGNL1, FITM2, FKBP9, FKBPL, FLG2,
FLNA, FMN1, FN1, FNIP1, FOSL1, FOXD3, FPGS, FRMD8, FRMD8P1, FSCN1, FUCA1, FYN, FZD1, FZD8, GALE, GALNT10, GALNT3, GALNT5, GC, GCFC2, GCLM, GDE1, GDI2, GEMIN4, GET4,
GFPT1, GIPC1, GIT2, GJB1, GLMP, GLT8D1, GMEB1, GNA13, GNL2, GNL3L, GNPAT, GNPDA1, GOLGA1, GOLIM4, GOLM1, GOLM2, GOLPH3, GPM6B, GPT2, GPX8, GRWD1, GSS, GSTO1, GTF3C3, GTPBP10,
GTSE1, GXYLT1, HAPLN1, HARS1, HAT1, HAUS7, HBA1, HBA2, HBB, HBD, HEATR1, HELLS, HELZ2, HERC6, HGF, HK2, HLCS, HMGCS1, HNMT, HNRNPR, HOXB7, HRNR, HS2ST1, HS6ST1, HSDL2,
HYI, HYOU1, IDE, IFIH1, IFIT2, IFIT3, IFRD1, IFT88, IGF2, IGF2R, IL17RA, IL18, IL6ST, ILK, IMP4, IMPDH2, INCENP, ING3, ING5, INTS11, INTS8, IPO11, IPO4, IPO5, IPO7,
IPO9, IQGAP3, IRF7, IRF9, ISG15, ISG20, ISYNA1, ITGA6, ITIH1, ITIH2, ITIH3, ITIH4, ITPA, JADE2, JAK1, JAK2, JTB, JUP, KANSL2, KANSL3, KAT2B, KATNB1, KBTBD4, KCNQ5, KCTD10,
KCTD3, KCTD5, KDM2B, KDM3A, KDM4A, KEAP1, KIDINS220, KIF11, KIF15, KIF18A, KIF18B, KIF1B, KIF20A, KIF20B, KIF24, KIF2B, KIF4A, KIF4B, KIFBP, KLHDC4, KLHDC9, KMT2C, KNG1, KNTC1, KPNA1,
KPNA2, KPNA3, KPNA6, KPNB1, KPRP, KRT1, KRT10, KRT14, KRT16, KRT17, KRT2, KRT5, KRT6A, KRT6B, KRT6C, KRT77, KRT78, KRT80, KRT81, KRT9, L3HYPDH, LACTB2, LAMA4, LANCL2, LARP4,
LCMT2, LCP1, LDLR, LGALS7, LGALS7B, LIG1, LIMA1, LIMK1, LIN37, LIPA, LIX1L, LMAN2, LMBR1, LMF2, LPCAT1, LPIN1, LPXN, LRPPRC, LRRC14B, LRRC63, LRRFIP1, LRTM3, LSM2, LTBP1, LTF,
LTV1, LY6K, LYN, LYZ, LZTR1, LZTS1, MACO1, MAD1L1, MAGEA1, MAGEA10, MAGEA11, MAGEA12, MAGEA2, MAGEA2B, MAGEA3, MAGEA4, MAGEA6, MAGEA8, MAGEA9, MAGEA9B, MAP3K1, MAP4K4, MAPK14, MAPK3, MAPKAPK2,
MAPKBP1, MARCHF7, MAT2A, MBLAC1, MCAM, MCAT, MCC, MCL1, MCM10, MCOLN1, MED19, MED4, MELK, MELTF, METTL13, MID1IP1, MINPP1, MIS18BP1, MKI67, MKNK1, MLKL, MMS19, MOCS3, MORC3, MPZL1,
MROH1, MRPL10, MRPL13, MRPL16, MRPL17, MRPL22, MRPL27, MRPL37, MRPL38, MRPL39, MRPL4, MRPL44, MRPL50, MRPS15, MRPS16, MRPS2, MRPS22, MRPS23, MRPS24, MRPS25, MRPS26, MRPS27, MRS2, MS4A14, MST1R,
MSTO1, MT-ND5, MTERF1, MTF1, MTG2, MTHFD2, MTHFS, MTO1, MTR, MTRR, MX1, MX2, MYO1D, NAA25, NAA35, NAA40, NABP1, NAGLU, NARF, NAT1, NAT2, NAV2, NBN, NCAPD3, NCAPG2,
NCAPH, NCF2, NCKAP1, NCOA4, NCOA5, NDC80, NDOR1, NDUFA10, NDUFA5, NDUFA8, NDUFAF5, NDUFS3, NDUFS8, NEIL2, NEK4, NEK9, NELFB, NELFE, NEO1, NEU1, NFE2, NIBAN3, NIN, NLN, NOB1,
NOCT, NOG, NOPCHAP1, NPM1, NRDC, NRP1, NSA2, NSD2, NSDHL, NSL1, NSMAF, NUB1, NUDT4, NUP93, NVL, OAS1, OAS2, OAS3, OBSL1, OCIAD2, OFD1, OGFOD1, OGFRL1, OGT, OTUD7B,
OVCA2, P4HB, PALLD, PANK2, PARP10, PARP12, PARP14, PARP8, PARP9, PAXIP1, PBK, PCDH1, PCLAF, PCM1, PCNA, PCNT, PDCD2, PELO, PGGT1B, PGP, PHC3, PHF23, PHRF1, PIEZO1, PIGA,
PIP5K1A, PIR, PKMYT1, PKN1, PLCH1, PLD2, PLEC, PLEKHA4, PLEKHA5, PLEKHB2, PLEKHG4, PLG, PLK1, PLOD2, PLPP3, PLS1, PLS3, PLSCR1, PLXNA2, PMVK, PNO1, POGLUT3, POLA1, POLA2, POLE,
POLE2, POLR1A, POLR1B, POLR1D, POLR1F, POLR2C, POLR2I, POLR3C, POLR3G, POMGNT2, POP1, POP4, POR, PPDPF, PPFIBP1, PPP1CA, PPP1CB, PPP2CA, PPP2CB, PPP2R5A, PPP2R5E, PPP6C, PRB1, PRB2, PRB3,
PRB4, PRDX4, PREPL, PRH1, PRH2, PRIM1, PRKACA, PRKACB, PRKAG1, PRKAR1A, PRMT1, PRRC2C, PRSS1, PRSS2, PRSS3, PRSS3P2, PRXL2C, PSAT1, PSMA1, PSMA7, PSMC2, PSMC3, PSMC5, PSMC6, PSMD11,
PSMF1, PTGES3L-AARSD1, PTX3, PUDP, PUS7L, PWP1, PWWP2A, PYGB, PZP, QSER1, QTRT1, R3HCC1, R3HCC1L, RAB18, RAB3IL1, RAB7A, RABEPK, RABGGTA, RAD1, RAD18, RAD51AP1, RAD54B, RALGPS2, RANBP10, RANBP2,
RANBP6, RANGAP1, RAP1GDS1, RASA2, RASA3, RASAL2, RASEF, RBBP9, RBIS, RBL1, RBM3, RBM38, RBM45, RENBP, RERE, RETSAT, RFC3, RHPN2, RHPN2P1, RIGI, RINT1, RIOK1, RIOK2, RIPK2, RLF,
RMI1, RMP64, RNASEL, RNF130, RNF14, RNF185, RNF220, RNF25, ROR1, RP2, RPL10A, RPL13A, RPL39, RPL7, RPL7L1, RPLP0, RPLP0P6, RPP25L, RPP30, RPS11, RPS13, RPS15A, RPS16, RPS17, RPS3,
RPS5, RPS6KA4, RPUSD1, RRAGA, RRM1, RRM2, RTKN, RXRG, S100A7, S100A7A, S100A7P3, S100A8, S100A9, SAAL1, SACK1D, SACK1G, SAFB, SAMD9L, SAMHD1, SAR1A, SARAF, SBDS, SCD, SCFD1, SCRN3,
SDC4, SDCBP, SDF4, SDHAF3, SEC14L2, SEC23B, SECISBP2L, SELENOK, SELENOS, SENP6, SENP7, SERPINB2, SERPINB8, SERPINB9, SERPINC1, SERPIND1, SERPINE2, SET, SETSIP, SETX, SFN, SGF29, SGK3, SGO1, SH3BP5L,
SH3GLB2, SHCBP1, SHISA2, SHKBP1, SHQ1, SIMC1, SIRPA, SIVA1, SKA3, SKI, SKIC3, SLC11A2, SLC12A2, SLC19A1, SLC1A5, SLC20A1, SLC23A2, SLC29A1, SLC30A1, SLC31A1, SLC35B2, SLC35C1, SLC35E3, SLC38A1, SLC38A2,
SLC39A14, SLC3A2, SLC43A1, SLC43A3, SLC4A2, SLC52A1, SLC52A2, SLC5A4, SLC6A8, SLC7A11, SLC7A5, SLF2, SLFN11, SLFN13, SLFN5, SLX9, SMAD2, SMARCA1, SMARCAD1, SMG5, SMPDL3A, SMURF2, SMYD2, SMYD3, SMYD4,
SMYD5, SNUPN, SNX10, SNX12, SNX17, SNX5, SNX6, SOAT1, SOX13, SOX6, SP110, SPATS2L, SPECC1L, SPPL2A, SPRED2, SPRYD4, SPRYD7, SPTBN1, SQSTM1, SRPX, SRSF5, SRSF8, SSH3, ST3GAL4, ST3GAL5,
ST3GAL6, ST7, STAT1, STAT2, STAT3, STK25, STK38, STX18, STXBP3, STXBP4, SUCO, SUMF1, SUMF2, SUMO2, SUZ12, SWAP70, SYDE1, SYNE1, SYNE3, TAB2, TACO1, TAOK2, TARS1, TAX1BP3, TBC1D16,
TBCD, TBK1, TCAF1, TCAF2, TCAF2C, TCF25, TCP1, TDRD6, TDRD7, TECPR1, TEKT4, TELO2, TEX30, TF, TFE3, TFRC, TGFB1I1, TGS1, THADA, THBD, THOP1, THUMPD3, TIGAR, TIMELESS, TIMP1,
TIMP3, TIPIN, TK1, TLK1, TMEM101, TMEM135, TMEM165, TMEM171, TMEM237, TMEM259, TNIP1, TNPO1, TNPO2, TNPO3, TOPBP1, TOR1B, TOR4A, TPCN1, TPCN2, TRAF1, TRAF6, TRAK2, TRIM11, TRIM2, TRIM21,
TRIM25, TRIM26, TRIM41, TRIM47, TRIO, TRIP13, TRIP6, TRMT10C, TRMT13, TRMU, TRUB1, TSLIG3C, TSNAX, TSR3, TTC14, TTC27, TTC4, TTI1, TUBGCP2, TWF1, TWF2, TXNDC12, TXNDC15, TXNDC9, TXNL1,
TYK2, TYMS, UBA7, UBE2C, UBE2D1, UBE2F, UBE2H, UBE2L6, UBE2S, UBE2T, UBE2W, UBE4B, UBIAD1, UBL7, UBLCP1, UBR3, UBTD1, UBTD2, UBXN2B, UCKL1, UEVLD, UGGT2, UHRF1, UMPS, UNC13D,
UNC45A, UNG, URB2, URM1, UROD, UROS, USP1, USP11, USP13, USP48, USP54, USP6NL, UTP14A, UTP14C, UTP20, VARS1, VPS16, VPS33A, VPS35, VRK1, VRK2, VSIR, WASHC4, WASHC5, WDR19,
WDR74, WEE1, WNT16, WRAP53, WWP2, WWTR1, XAB2, XAF1, XIAP, XPO1, XPO4, XPO7, YIPF3, YTHDC2, ZC3H7B, ZC3H8, ZC3HAV1, ZC3HC1, ZDHHC17, ZFAND1, ZFAND5, ZFP36L2, ZFYVE16, ZMIZ2, ZMYM3,
ZNF22, ZNF414, ZNF503, ZNF644, ZNF768, ZNFX1, ZNHIT2, ZNHIT6, ZW10, ZWILCH

Study: PMC7668614
